# farnesal dehydrogenase (NAD+) activity

Organism: Macaca mulatta
Source: Gene Ontology annotations
Aspect: molecular function
Evidence codes: IEA electronic annotation

Catalysis of the reaction: (2E,6E)-farnesal + NAD+ + H2O = (2E,6E)-farnesoate + NADH + 2 H+.

Genes annotated directly (1):
- ALDH3A2 (aldehyde dehydrogenase 3 family member A2): enables, IEA

Identifier: GO:0120553
Parent terms: is a aldehyde dehydrogenase (NAD+) activity
